Organism: Homo sapiens
Source: Gene Ontology annotations
Aspect: molecular function
Evidence codes: IBA biological aspect of ancestor; IDA direct assay; IEA electronic annotation; IMP mutant phenotype; ISS sequence or structural similarity

Genes annotated directly (32):
- ACTN4 (actinin alpha 4): enables, IDA PMID:25411248
- APEX1 (apurinic/apyrimidinic endodeoxyribonuclease 1): enables, IDA PMID:11809897
- DHX9 (DExH-box helicase 9): enables, IDA PMID:24049074
- EP300 (EP300 lysine acetyltransferase): enables, IBA; IEA
- EZH2 (enhancer of zeste 2 polycomb repressive complex 2 subunit): enables, IDA PMID:19734898; IEA
- FOXC2 (forkhead box C2): enables, IDA PMID:16456100
- GATA1 (GATA binding protein 1): enables, IDA PMID:22235304
- GRHL1 (grainyhead like transcription factor 1): enables, IDA PMID:21081122
- GRHL2 (grainyhead like transcription factor 2): enables, IDA PMID:21081122
- GRHL3 (grainyhead like transcription factor 3): enables, IDA PMID:21081122
- H1-0 (H1.0 linker histone): enables, IDA PMID:15911621
- H1-1 (H1.1 linker histone, cluster member): enables, IMP PMID:15911621; IEA
- H1-2 (H1.2 linker histone, cluster member): enables, IDA PMID:15911621; IEA
- H1-3 (H1.3 linker histone, cluster member): enables, IDA PMID:15911621; IEA
- H1-4 (H1.4 linker histone, cluster member): enables, IMP PMID:15911621; IEA
- H1-5 (H1.5 linker histone, cluster member): enables, IMP PMID:15911621; IMP PMID:22956909; IEA
- H2AZ1 (H2A.Z variant histone 1): enables, IDA PMID:19834540; IDA PMID:23637611
- HNRNPU (heterogeneous nuclear ribonucleoprotein U): enables, IDA PMID:11003645
- HSF1 (heat shock transcription factor 1): enables, IDA PMID:21085490
- INSM1 (INSM transcriptional repressor 1): enables, IDA PMID:16569215; IDA PMID:18417529
- MACROH2A1 (macroH2A.1 histone): enables, IDA PMID:19734898; IDA PMID:24071584; IEA
- MACROH2A2 (macroH2A.2 histone): enables, IDA PMID:19734898; IEA
- RARA (retinoic acid receptor alpha): enables, IDA PMID:19917671
- RELA (RELA proto-oncogene, NF-kB subunit): enables, IDA PMID:25411248
- RUVBL2 (RuvB like AAA ATPase 2): enables, IDA PMID:23637611
- SIRT6 (sirtuin 6): enables, IDA PMID:33067423
- STAT3 (signal transducer and activator of transcription 3): enables, IDA PMID:17344214
- SUZ12 (SUZ12 polycomb repressive complex 2 subunit): enables, IBA; IEA
- TOX (thymocyte selection associated high mobility group box): enables, ISS; IBA; IEA
- WBP2 (WW domain binding protein 2): enables, IMP PMID:23233354; IBA
- XBP1 (X-box binding protein 1): enables, IDA PMID:25280941
- ZIC2 (Zic family zinc finger 2): enables, ISS

Genes annotated directly: enables, IBA (17):
- ATRX
- JMJD1C (jumonji domain containing 1C)
- CREBBP (CREB binding lysine acetyltransferase)
- KDM3A (lysine demethylase 3A)
- HR (HR lysine demethylase and nuclear receptor corepressor)
- KDM6B (lysine demethylase 6B)
- UTY (ubiquitously transcribed tetratricopeptide repeat containing, Y-linked)
- PWP1 (PWP1 homolog, endonuclein)
- TOX4 (TOX high mobility group box family member 4)
- KDM3B (lysine demethylase 3B)
- SBNO1 (strawberry notch homolog 1)
- KDM6A (lysine demethylase 6A)
- TOX3 (TOX high mobility group box family member 3)
- POLE3 (DNA polymerase epsilon 3, accessory subunit)
- TOX2 (TOX high mobility group box family member 2)
- SBNO2 (strawberry notch homolog 2)
- WBP2NL (WBP2 N-terminal like)

Genes annotated directly: enables, IEA (34):
- VAX1 (ventral anterior homeobox 1)
- RXRB (retinoid X receptor beta)
- THRA (thyroid hormone receptor alpha)
- ZIC3 (Zic family zinc finger 3)
- TBR1 (T-box brain transcription factor 1)
- CEBPA (CCAAT enhancer binding protein alpha)
- CEBPB (CCAAT enhancer binding protein beta)
- HDAC3 (histone deacetylase 3)
- EOMES (eomesodermin)
- PRDM14 (PR/SET domain 14)
- VAX2 (ventral anterior homeobox 2)
- OGT (O-linked N-acetylglucosamine (GlcNAc) transferase)
- FOXO1 (forkhead box O1)
- DDX17 (DEAD-box helicase 17)
- PAX6 (paired box 6)
- KLF4 (KLF transcription factor 4)
- PITX2 (paired like homeodomain 2)
- RXRA (retinoid X receptor alpha)
- H1-6 (H1.6 linker histone, cluster member)
- SRF (serum response factor)
- KDM4D (lysine demethylase 4D)
- ATOH1 (atonal bHLH transcription factor 1)
- KDM5A (lysine demethylase 5A)
- BCL6 (BCL6 transcription repressor)
- SMAD3 (SMAD family member 3)
- NKAP (NFKB activating protein)
- MYOG (myogenin)
- TOP1 (DNA topoisomerase I)
- BAP1 (BRCA1 associated deubiquitinase 1)
- MED1 (mediator complex subunit 1)
- MYOD1 (myogenic differentiation 1)
- THRB (thyroid hormone receptor beta)
- NR1H3 (nuclear receptor subfamily 1 group H member 3)
- NOTCH1 (notch receptor 1)

Genes annotated directly: enables, ISS; IEA (5):
CLOCK, FOXO3, NEUROG3, PER1, PPARGC1A

Further genes annotated to more specific terms (40):
- ACTB (actin beta)
- ACTL6A (actin like 6A)
- AHDC1 (AT-hook DNA binding motif containing 1)
- CASC11 (cancer susceptibility 11)
- CCAT1 (colon cancer associated transcript 1)
- CHD4 (chromodomain helicase DNA binding protein 4)
- CTCF (CCCTC-binding factor)
- GATAD2B (GATA zinc finger domain containing 2B)
- H1-10 (H1.10 linker histone)
- H1-7 (H1.7 linker histone)
- H1-8 (H1.8 linker histone)
- H1-9P (H1.9 linker histone, pseudogene)
- H3-3A (H3.3 histone A)
- H3-5 (H3.5 histone)
- H3Y1 (H3.Y histone 1)
- HDAC1 (histone deacetylase 1)
- HDAC2 (histone deacetylase 2)
- HMGA2 (high mobility group AT-hook 2)
- HMGN1 (high mobility group nucleosome binding domain 1)
- HMGN2 (high mobility group nucleosomal binding domain 2)
- HMGN3 (high mobility group nucleosomal binding domain 3)
- HMGN4 (high mobility group nucleosomal binding domain 4)
- HMGN5 (high mobility group nucleosome binding domain 5)
- HNRNPC (heterogeneous nuclear ribonucleoprotein C)
- LINC00941 (long independently transcribed non-coding RNA 941)
- MBD2 (methyl-CpG binding domain protein 2)
- MBD3 (methyl-CpG binding domain protein 3)
- MSL2 (MSL complex subunit 2)
- MTA2 (metastasis associated 1 family member 2)
- PCBP2 (poly(rC) binding protein 2)
- RBBP4
- RCC1 (regulator of chromosome condensation 1)
- SMARCA4
- SMARCB1
- SMARCC1
- SMARCC2
- SMARCD2
- SMARCE1
- VRK1 (VRK serine/threonine kinase 1)
- ZIC1 (Zic family zinc finger 1)

GO term: chromatin DNA binding
Binding to DNA that is assembled into chromatin.
Identifier: GO:0031490
Parent terms: is a DNA binding; is a chromatin binding
Child terms with annotated genes: nucleosomal DNA binding (41); chromatin insulator sequence binding (1); chromatin loop anchoring activity (9)
